Organism: Rattus norvegicus
Source: miEAA, GO Annotations indirect mature

microRNAs (3):
- rno-miR-18a-5p
- rno-let-7a-5p
- rno-miR-129-5p

microRNA set: negative regulation of monocyte differentiation (GO:0045656)
